Organism: Rattus norvegicus
Source: Gene Ontology annotations
Aspect: biological process
Evidence codes: IDA direct assay

Genes annotated directly (1):
- Slc11a2 (solute carrier family 11 member 2): involved in, IDA PMID:9242408

Further genes annotated to more specific terms (113):
4933416E14Rikl, Abcb6, Abcb7, Abcc2, Abcc5, Ap3b1, Ap3b2, Ap3d1, Arhgap1, Atox1, Atp2c1, Atp2c2, Atp7a, Atp7b, B2m, Cltc, Cp, Dnm2, ENSRNOG00000065765, Fkbp4, Flvcr1, Flvcr2, Ftdc2, Fth1, Fth1l1,
Fthl17a, Fthl17b, Fthl17cl1, Fthl17fl, Ftl1, Ftl1l1, Ftl1l2, Ftl1l5, Ftl1l7, Ftmt, Fxn, Hfe, Hif1a, Hpx, Lcn2, Lmtk2, LOC100360087, LOC100362384, LOC108352322, LOC120099305, LOC120102993, Ltf, Mcoln1, Mcoln2, Meltf,
Mmgt1, Mt3, Myo1b, Nectin1, Pgrmc2, Rab11b, Rep15, RGD1560203, Ryr2, Scara5, Sfxn1, Slc11a1, Slc1a1, Slc22a17, Slc25a28, Slc25a37, Slc30a1, Slc30a10, Slc30a2, Slc30a3, Slc30a4, Slc30a5, Slc30a6, Slc30a7, Slc30a8,
Slc30a9, Slc31a1, Slc31a2, Slc39a1, Slc39a10, Slc39a11, Slc39a12, Slc39a13, Slc39a14, Slc39a2, Slc39a3, Slc39a4, Slc39a4l, Slc39a5, Slc39a6, Slc39a7, Slc39a8, Slc39a9, Slc40a1, Slc41a2, Slc46a1, Slc46a3, Slc48a1, Slco2b1, Snx3,
Steap2, Steap3, Steap4, Tf, Tfr2, Tfrc, Timd2, Tmem163, Tmem165, Trpc7, Trpm2, Trpm3, Trpm7

GO term: transition metal ion transport
The directed movement of transition metal ions into, out of or within a cell, or between cells, by means of some agent such as a transporter or pore. A transition metal is an element whose atom has an incomplete d-subshell of extranuclear electrons, or which gives rise to a cation or cations with an incomplete d-subshell. Transition metals often have more than one valency state. Biologically relevant transition metals include vanadium, manganese, iron, copper, cobalt, nickel, molybdenum and silver.
Identifier: GO:0000041
Synonyms: transition metal transport
Parent terms: is a metal ion transport
Child terms with annotated genes: cobalt ion transport (5); copper ion transport (15); iron ion transport (68); manganese ion transport (12); zinc ion transport (36); silver ion transport (1); nickel cation transport (2); vanadium ion transport (1); cadmium ion transport (6); mercury ion transport (2)
